Organism: Rattus norvegicus
Source: Gene Ontology annotations
Aspect: biological process
Evidence codes: IBA biological aspect of ancestor; IDA direct assay; IEA electronic annotation; IEP expression pattern; IMP mutant phenotype; ISO sequence orthology; ISS sequence or structural similarity

Genes annotated directly (81):
- Ahsg (alpha-2-HS-glycoprotein): involved in, IEP PMID:2423927
- Atic (5-aminoimidazole-4-carboxamide ribonucleotide formyltransferase/IMP cyclohydrolase): involved in, IEP PMID:7057182
- Atp1a3 (ATPase Na+/K+ transporting subunit alpha 3): acts upstream of or within, ISO | involved in, IEP PMID:19362129; IEA
- Bad (BCL2-associated agonist of cell death): involved in, IEP PMID:9813151
- Bax (BCL2 associated X, apoptosis regulator): acts upstream of or within, ISO | involved in, IEP PMID:9813151
- Bcl2 (BCL2, apoptosis regulator): involved in, IEP PMID:9813151
- Bcl2a1 (BCL2-related protein A1): involved in, IEP PMID:9813151
- Bcl2l1 (Bcl2-like 1): involved in, IEP PMID:9813151
- Bnip3 (BCL2 interacting protein 3): involved in, IEP PMID:16765336
- Cacna1c (calcium voltage-gated channel subunit alpha1 C): involved in, IEP PMID:22473424
- Cask (calcium/calmodulin dependent serine protein kinase): involved in, IEP PMID:10749215
- Crnkl1 (crooked neck pre-mRNA splicing factor 1): involved in, IEP PMID:12801913
- Csnk2a1 (casein kinase 2 alpha 1): involved in, IEP PMID:7735332
- Csnk2a2 (casein kinase 2 alpha 2): involved in, IEP PMID:7735332
- Dab1 (DAB adaptor protein 1): involved in, IEP PMID:20368265
- Dcc (DCC netrin 1 receptor): involved in, IEP PMID:22473424
- Dlg1 (discs large MAGUK scaffold protein 1): involved in, IEP PMID:14597197
- Dlg4 (discs large MAGUK scaffold protein 4): involved in, IEP PMID:14597197
- Dmd (dystrophin): involved in, IEP PMID:1454857
- Enpp1 (ectonucleotide pyrophosphatase/phosphodiesterase 1): involved in, IEP PMID:18565716
- Flna (filamin A): involved in, IEP PMID:22076441
- Fos (Fos proto-oncogene, AP-1 transcription factor subunit): involved in, IMP PMID:32385110
- Gart (phosphoribosylglycinamide formyltransferase, phosphoribosylglycinamide synthetase, phosphoribosylaminoimidazole synthetase): involved in, IEP PMID:7057182
- Gng12 (G protein subunit gamma 12): involved in, IEP PMID:9003074
- Gria1 (glutamate ionotropic receptor AMPA type subunit 1): involved in, IEP PMID:14597197
- Gria2 (glutamate ionotropic receptor AMPA type subunit 2): involved in, IEP PMID:14597197
- Grin2a (glutamate ionotropic receptor NMDA type subunit 2A): involved in, IEP PMID:19409459; IEA
- Grin2b (glutamate ionotropic receptor NMDA type subunit 2B): involved in, IEP PMID:19409459; IEA
- Grip1 (glutamate receptor interacting protein 1): involved in, IEP PMID:14597197
- H2ac1 (H2A clustered histone 1): involved in, IEP PMID:3622934
- H2ac10 (H2A clustered histone 10): involved in, IEP PMID:3622934
- H2ac12 (H2A clustered histone 12): involved in, IEP PMID:3622934
- H2ac18 (H2A clustered histone 18): involved in, IEP PMID:3622934
- H2ac20 (H2A clustered histone 20): involved in, IEP PMID:3622934
- H2ac21 (H2A clustered histone 21): involved in, IEP PMID:3622934
- H2ac23 (H2A clustered histone 23): involved in, IEP PMID:3622934
- H2ac25 (H2A clustered histone 25): involved in, IEP PMID:3622934
- H2ac4 (H2A clustered histone 4): involved in, IEP PMID:3622934
- H2aj (H2A.J histone): involved in, IEP PMID:3622934
- H2ax (H2A.X variant histone): involved in, IEP PMID:3622934
- Hist1h2ac (histone cluster 1 H2A family member C): involved in, IEP PMID:3622934
- Hist1h2af (histone cluster 1 H2A family member F): involved in, IEP PMID:3622934
- Hist1h2ah (histone cluster 1 H2A family member H): involved in, IEP PMID:3622934
- Hist1h2ai (histone cluster 1, H2ai): involved in, IEP PMID:3622934
- hist1h2ail2 (histone cluster 1, H2ai-like2): involved in, IEP PMID:3622934
- Hist1h2al1 (histone cluster 1 H2A family like 1): involved in, IEP PMID:3622934
- Hist1h2an (histone cluster 1, H2an): involved in, IEP PMID:3622934
- Hist2h2aa2 (histone cluster 2 H2A family member A2): involved in, IEP PMID:3622934
- Hnrnpk (heterogeneous nuclear ribonucleoprotein K): involved in, IDA PMID:18054780; IEP PMID:22102872
- Kcna1 (potassium voltage-gated channel subfamily A member 1): involved in, IEP PMID:22473424
- Kcna2 (potassium voltage-gated channel subfamily A member 2): involved in, IEP PMID:22473424
- Kcnc4 (potassium voltage-gated channel subfamily C member 4): involved in, IEP PMID:22473424
- Kdm1a (lysine demethylase 1A): involved in, IEP PMID:20164337
- Kif14 (kinesin family member 14): involved in, IBA; IEA; ISO
- Kif5a (kinesin family member 5A): involved in, IEP PMID:9349526
- Lhx2 (LIM homeobox 2): acts upstream of or within, ISO | involved in, ISO
- LOC100910554 (histone H2A type 1-like): involved in, IEP PMID:3622934
- Lrp1 (LDL receptor related protein 1): involved in, IEP PMID:8930375
- Lrp8 (LDL receptor related protein 8): involved in, IEP PMID:20368265
- Mecp2 (methyl CpG binding protein 2): involved in, IEP PMID:14751287
- Ncoa1 (nuclear receptor coactivator 1): involved in, IEP PMID:12551846
- Nde1 (nudE neurodevelopment protein 1): acts upstream of or within, ISO | involved in, ISS; IEA; ISO
- Nefh (neurofilament heavy chain): involved in, IEP PMID:10439464
- Nefl (neurofilament light chain): involved in, IEP PMID:10439464
- Nefm (neurofilament medium chain): involved in, IEP PMID:10439464
- Nf1 (neurofibromin 1): acts upstream of or within, ISO | involved in, ISS
- Nr4a2 (nuclear receptor subfamily 4, group A, member 2): involved in, IEP PMID:21056632
- Pafah1b1 (platelet-activating factor acetylhydrolase 1b, regulatory subunit 1): acts upstream of or within, ISO | involved in, IEA; ISO
- Pals1 (protein associated with LIN7 1, MAGUK p55 family member): involved in, ISS; IEA; ISO
- Plcb1 (phospholipase C beta 1): involved in, ISS; IEA; ISO
- Ppp1r9b (protein phosphatase 1, regulatory subunit 9B): involved in, IEP PMID:9275233
- Reln (reelin): acts upstream of or within, ISO | involved in, IEP PMID:10436054; IEA
- Scn2a (sodium voltage-gated channel alpha subunit 2): involved in, IEP PMID:22473424
- Slc2a1 (solute carrier family 2 member 1): involved in, IEP PMID:16581179
- Slc2a3 (solute carrier family 2 member 3): involved in, IEP PMID:16581179
- Slc38a2 (solute carrier family 38, member 2): involved in, IEP PMID:21718781
- Srd5a1 (steroid 5 alpha-reductase 1): involved in, IEP PMID:8770891
- Tbr1 (T-box brain transcription factor 1): involved in, IEP PMID:10749215; IEA; ISO
- Th (tyrosine hydroxylase): involved in, IEP PMID:21295554
- Vldlr (very low density lipoprotein receptor): involved in, IEP PMID:20368265
- Xab2 (XPA binding protein 2): involved in, IEP PMID:12801913

Genes annotated directly: acts upstream of or within, ISO | involved in, IEA (4):
- Tacc2 (transforming, acidic coiled-coil containing protein 2)
- Tacc1 (transforming, acidic coiled-coil containing protein 1)
- Tacc3 (transforming, acidic coiled-coil containing protein 3)
- Mcph1 (microcephalin 1)

Genes annotated directly: acts upstream of or within, ISO (39):
- Crkl (CRK like proto-oncogene, adaptor protein)
- Crk (CRK proto-oncogene, adaptor protein)
- Smo (smoothened, frizzled class receptor)
- Atoh1 (atonal bHLH transcription factor 1)
- Filip1 (filamin A interacting protein 1)
- Celf1 (CUGBP, Elav-like family member 1)
- Psen1 (presenilin 1)
- Cdh2 (cadherin 2)
- Ccdc39 (coiled-coil domain 39 molecular ruler complex subunit)
- Bbs1 (Bardet-Biedl syndrome 1)
- Bbs2 (Bardet-Biedl syndrome 2)
- Emx1 (empty spiracles homeobox 1)
- Wdr47 (WD repeat domain 47)
- Hif1a (hypoxia inducible factor 1 subunit alpha)
- Ascl1 (achaete-scute family bHLH transcription factor 1)
- Gabrb3 (gamma-aminobutyric acid type A receptor subunit beta 3)
- Emx2 (empty spiracles homeobox 2)
- Afdn (afadin, adherens junction formation factor)
- Fktn (fukutin)
- Atg7 (autophagy related 7)
- Ywhae (tyrosine 3-monooxygenase/tryptophan 5-monooxygenase activation protein, epsilon)
- Zbtb18 (zinc finger and BTB domain containing 18)
- Ulk4 (unc-51 like kinase 4)
- Lrp6 (LDL receptor related protein 6)
- Dicer1 (dicer 1 ribonuclease III)
- Bbs4 (Bardet-Biedl syndrome 4)
- Tsc1 (TSC complex subunit 1)
- Aspm (assembly factor for spindle microtubules)
- Cdon (cell adhesion associated, oncogene regulated)
- Mkks (MKKS centrosomal shuttling protein)
- Cdk5 (cyclin-dependent kinase 5)
- Pax5 (paired box 5)
- Ptprs (protein tyrosine phosphatase, receptor type, S)
- Grin1 (glutamate ionotropic receptor NMDA type subunit 1)
- Cep120 (centrosomal protein 120)
- Nr2e1 (nuclear receptor subfamily 2, group E, member 1)
- Sox2 (SRY-box transcription factor 2)
- Tfap2c (transcription factor AP-2 gamma)
- Foxg1 (forkhead box G1)

Genes annotated directly: involved in, ISS; ISO (4):
Akirin2, Col3a1, Ntrk2, Phactr1

Genes annotated directly: involved in, IEA; ISO (11):
Nars1, Kif26a, Mdk, Smc4, Cntnap2, Fat4, Npy, Wdr62, Smc2, Trappc9, Eomes

Genes annotated directly: involved in, ISO (14):
Foxp2 Ncapg2 Tuba1a Pax6 Nsun5 Nfix Bloc1s2 Tubb2a Btbd3 Tubb2b Ncapd3 Ncaph2 Ccdc85c Mgarp

Further genes annotated to more specific terms (51):
Adat3 Adgrg1 Arx Bhlhe22 Bmerb1 Ccdc141 Cdk5r1 Cdk5r2 Ctnnb1 Cul5 Cx3cr1 Dab2ip Dcx Disc1 Dixdc1 Dmrta2 Efhc1 Egfr Fbxo45 Fgf13 Fgfr1 Get4 Gli3 Gsk3b Htr6
Lamb1 Lhx6 Mboat7 Mdga1 Ndel1 Nkx2-1 Nr2f1 P2ry12 Pex13 Pex5 Pofut3 Pou3f2 Pou3f3 Rac1 Rhoa Rnf7 Robo1 Rtn4 Slit2 Socs7 Srgap2 Sun1 Sun2 Syne2 Tra2b
Zmiz1

GO term: cerebral cortex development
The progression of the cerebral cortex over time from its initial formation until its mature state. The cerebral cortex is the outer layered region of the telencephalon.
Identifier: GO:0021987
Parent terms: is a animal gross anatomical part developmental process; part of pallium development
Child terms with annotated genes: cerebral cortex cell migration (58); cerebral cortex regionalization (9); superior temporal gyrus development (2)
